Organism: Homo sapiens
Source: miEAA, miRTarBase mature

microRNAs (25):
- hsa-miR-4324
- hsa-miR-5196-5p
- hsa-miR-4747-5p
- hsa-miR-4251
- hsa-miR-1200
- hsa-miR-192-3p
- hsa-miR-1253
- hsa-miR-664a-3p
- hsa-miR-4776-3p
- hsa-miR-5189-3p
- hsa-miR-137-3p
- hsa-miR-541-5p
- hsa-miR-4533
- hsa-miR-6758-3p
- hsa-miR-4681
- hsa-miR-6770-5p
- hsa-miR-2355-3p
- hsa-miR-676-3p
- hsa-miR-10b-5p
- hsa-miR-1-3p
- hsa-miR-940
- hsa-miR-544b
- hsa-miR-4289
- hsa-miR-26a-5p
- hsa-miR-644a

microRNA set: CTBP1
